microRNA set: regulation of phosphatase activity
Species: Mus musculus
Database: miEAA, miRPathDB GO Biological process mature

microRNAs (3):
mmu-miR-16-5p mmu-miR-291a-5p mmu-miR-291b-5p
